Organism: Mus musculus
Source: miEAA, NPInter mature

microRNAs (4):
mmu-miR-5129-3p, mmu-miR-497a-5p, mmu-miR-216b-5p, mmu-miR-543-3p

microRNA set: NONMMUG031195
